MYG1 (Homo sapiens): relations recorded in MSigDB transcription factor motif sets

MYG1 has its expression controlled by ELK1; GABPA; GABPB2.